# rno05217 Basal cell carcinoma

Organism: Rattus norvegicus
Source: miEAA, miRWalk Pathways mature

microRNAs (5):
rno-miR-30a-5p, rno-miR-30d-5p, rno-miR-30b-5p, rno-miR-30e-5p, rno-miR-30c-5p
